# GOBP_PROTEIN_STABILIZATION

Organism: Homo sapiens
Source: MSigDB 2026.2.Hs, GO biological process

protein stabilization

Members (234):
A1CF, AAK1, AFM, AHSP, AKT2, ANK2, APOA1, APOA2, ASDURF, ATM, ATP1B1, ATP1B2, ATP1B3, BAG1, BAG2, BAG3, BAG4, BAG5, BAG6, C10orf90, CALR, CAMLG, CBL, CBLB, CBX4,
CCNH, CCT2, CCT3, CCT4, CCT5, CCT6A, CCT7, CCT8, CD74, CDC37, CDC37L1, CDK7, CDKN2A, CEP63, CFP, CHEK2, CHP1, CLU, COA8, COG3, COG7, CPN2, CREB1, CREBL2, CRTAP,
CRYAA, CRYAB, CSN3, CSNK2A1, CTNND1, DBR1, DNAAF10, DNAAF2, DNAJA3, DSC3, DSG1, DSP, DVL1, DVL3, EFNA1, EGLN3, EP300, EPHA4, FBXW7, FLNA, FLOT2, GAPDH, GBA3, GET1, GLMP,
GNAQ, GPIHBP1, GPS1, GRN, GTPBP4, H1-5, HAPSTR2, HCFC1, HERC2, HIP1, HIP1R, HOXB-AS3, HPS4, HSP90AA1, HSP90AA2P, HSP90AB1, HSP90AB2P, HSP90AB3P, HSP90AB4P, HSPA1A, HSPA1B, HSPB1, HSPD1, HYPK, IFT46,
IGF1, IP6K2, IRGM, LAMP1, LAMP2, MAPK8IP3, MARCHF7, MCM8, MDM4, MFSD1, MIR101-1, MORC3, MSX1, MT3, MTMR9, MTOR, MUL1, MYCNOS, NAA30, NAPG, NCLN, NLK, NOP53, OTUD3, P3H1,
PAK4, PAQR4, PARK7, PARVA, PDCD10, PDCL3, PDRG1, PER3, PEX19, PEX6, PFDN1, PFDN2, PFDN5, PFDN6, PFN1, PFN2, PHB1, PHB2, PIH1D1, PIH1D2, PIK3R1, PIM1, PIM2, PIN1, PINK1,
PLPP3, PML, POLR2E, PPARGC1A, PPIB, PPP1CA, PPP1R10, PRKCD, PRKN, PRKRA, PTEN, PTGES3, PYHIN1, PYURF, RAB21, RABL3, RASSF1, RASSF2, RPAP3, RPL23, RTN4, RUVBL1, RUVBL2, SAV1, SAXO1,
SEC16A, SEL1L, SMAD3, SMAD7, SOX17, SOX4, SPAG1, SPPL2C, STK3, STK4, STUB1, STX12, STXBP4, SUMO1, SWSAP1, SYVN1, TAF1, TAF9, TAF9B, TBL1X, TBRG1, TCP1, TELO2, TESC, TMC6,
TMC8, TMEM88, TNIP2, TRIM37, TRIM39, TRIM44, TSC1, TSPAN1, TTI1, TTI2, TUBA1A, TYROBP, UBE2B, UFL1, URI1, USP13, USP19, USP2, USP27X, USP29, USP33, USP36, USP7, USP9X, UXT,
VBP1, VHL, WDR81, WFS1, WIZ, WNT10B, ZBED3, ZNF207, ZSWIM7

Exact source: GO:0050821
